# frontonasal dysplasia 2

Organism: Caenorhabditis elegans
Source: Alliance of Genome Resources disease annotations
Evidence codes: IEA electronic annotation

A frontonasal dysplasia that has material basis in homozygous mutation in the ALX4 gene on chromosome 11p11.

Associated genes (2):
- alr-1 (Homeobox ARX homolog alr-1): implicated via orthology, IEA based on ALX4 (Hsa)
- ceh-53 (Homeobox domain-containing protein): implicated via orthology, IEA based on ALX4 (Hsa)

Identifier: DOID:0081046
Synonyms: FND2; FRONTONASAL DYSPLASIA WITH ALOPECIA AND GENITAL ANOMALY
Parent terms: is a autosomal recessive disease; is a frontonasal dysplasia; is a cryptorchidism; is a craniosynostosis; is a Hypertelorism; is a alopecia
